Gene set: FLT4
Species: Homo sapiens
Database: Harmonizome dataset Pathway Commons Protein-Protein Interactions
Description: fms-related tyrosine kinase 4. This gene encodes a tyrosine kinase receptor for vascular endothelial growth factors C and D. The protein is thought to be involved in lymphangiogenesis and maintenance of the lymphatic endothelium. Mutations in this gene cause hereditary lymphedema type IA. [provided by RefSeq, Jul 2008] (NCBI Entrez Gene Database, 2324)
Link: http://www.ncbi.nlm.nih.gov/gene/2324
Set type: interacting protein
Association: protein-protein associations from low-throughput or high-throughput protein-protein interaction data
Measurement: association by data aggregation

Genes (22):
ATF7IP, GRB2, HSP90AA1, HSP90AB1, IKBKG, ITGA5, ITGB1, KDR, LRRK1, MAP2K4, NEDD4, PIK3CA, PIK3R1, PKM, PTK2, PTPN11, SHC1, SHC3, SOS1, SRC, VEGFC, VEGFD
